Organism: Homo sapiens
Source: DisGeNET, all sources
Class: Finding

Score 0.1 to 0.3 (194):
ACTB, ACTG1, ACTL6A, AGA, ARSB, ATRX, BRCA1, BRAF, CDKN1C, CHD4, CLCN4, CLIC2, TPP1, COL2A1, NKX2-5, DNMT3A, ELN, ERCC2, ERCC3, EXT2, EXTL3, GPC4, FOXE1, FLNA, FMR1,
FUCA1, GALNS, GJA1, GLA, GPC3, GLB1, GNS, GTF2E2, GTF2I, GUSB, HEXB, HPGD, HRAS, IDS, IDUA, IGF2, INSR, KCNH1, KCNJ8, KCNQ1, KRAS, L1CAM, LIMK1, MAN2B1, MECP2,
MMP2, MMP14, MPL, NAGA, NAGLU, NEU1, NOTCH2, SLC26A4, PIGA, PIK3C2A, POU1F1, CTSA, MAP2K1, MAP2K2, PROP1, PTCH1, DPF2, RFC2, RPS6KA3, SGSH, SLC5A5, SLCO2A1, SMARCA4, SMARCB1, SMARCC2,
SMARCE1, SOX4, SOX11, STAT3, TCF4, TCOF1, TG, THRA, THRB, NKX2-1, TPO, TRHR, TSHB, TSHR, SLC35A2, CLIP2, ZNF148, RNF113A, PAX8, LHX3, NAA10, ARID1A, CUL4B, OFD1, AP3B1,
PTCH2, HESX1, AP1S2, BAZ1B, AIP, PIGQ, AP4M1, AIMP1, PLAA, PIGL, GTF2IRD1, MED12, GNE, ABCC9, HUWE1, APC2, AP4B1, RAI1, KCNQ1OT1, AP4S1, PACS2, DENND5A, AP4E1, ABCA5, KAT6B,
PIGN, SETBP1, SLC17A5, BSCL2, TBL2, AFF4, PGAP2, RBMX, LAMTOR2, SETD2, DUOX2, SOST, TBC1D7, WAC, SUFU, NANS, RIN2, MAGEL2, DYM, ACER3, SLC35C1, PIGV, MBD5, MCTP2, KIF15,
CCDC47, MCOLN1, SNX14, TBC1D24, ARID1B, BCORL1, NSD1, VPS33A, FTO, GNPTAB, ROGDI, FBXO31, EHMT1, WDR26, KLHL15, PUS3, GPR101, FAR1, PHF6, GNPTG, PIGO, PIGY, LHX4, ERI1, PGAP3,
TBCK, PIGS, C12orf57, ANTXR2, WDR81, MPLKIP, HGSNAT, CEP120, FAM120AOS, ARX, ARID2, H19, PIGW, SUMF1, SH3PXD2B, IYD, GTF2H5, DUOXA2, H19-ICR

Disease: Coarse facial features
UMLS: C1845847
